Relations of Homo sapiens GPR33 in curated interaction databases, through Pathway Commons

GPR33 interacts with CDKN1A (BioGRID) [PMID 19388052].